Organism: Homo sapiens
Source: MSigDB 2026.2.Hs, Human Phenotype Ontology

Members (12):
OCA2, HADHA, MC1R, CFAP410, BEST1, PAX2, ARL2, FEM1B, IMPG2, PIGT, VPS4A, HYAL2

Set: HP_SCLERAL_STAPHYLOMA
Scleral staphyloma. A staphyloma is a localized defect in the eye wall with protrusion of uveal tissue due to alterations in scleral thickness and structure. [https://orcid.org/0000-0002-0736-9199, PMID:22454726]
Exact source: HP:0030854
